Organism: Mus musculus
Source: miEAA, GO Annotations indirect mature

microRNAs (9):
mmu-miR-7b-5p mmu-miR-27a-3p mmu-miR-136-5p mmu-miR-23b-3p mmu-miR-23b-5p mmu-miR-140-5p mmu-miR-324-3p mmu-miR-27b-3p mmu-miR-24-3p

microRNA set: nuclear mineralocorticoid receptor binding (GO:0031962)
